# GOMF_3_5_DNA_EXONUCLEASE_ACTIVITY

Organism: Homo sapiens
Source: MSigDB 2026.2.Hs, GO molecular function

3'-5'-DNA exonuclease activity

Members (20):
- TREX1 (three prime repair exonuclease 1)
- MEIOB (meiosis specific with OB-fold)
- NME8 (NME/NM23 family member 8)
- ISG20 (interferon stimulated exonuclease gene 20)
- NME7 (NME/NM23 family member 7)
- NME5 (NME/NM23 family member 5)
- POLE (DNA polymerase epsilon, catalytic subunit)
- REXO2 (RNA exonuclease 2)
- APEX1 (apurinic/apyrimidinic endodeoxyribonuclease 1)
- NME1 (NME/NM23 nucleoside diphosphate kinase 1)
- EXD2 (exonuclease 3'-5' domain containing 2)
- APEX2 (apurinic/apyrimidinic endodeoxyribonuclease 2)
- POLG (DNA polymerase gamma, catalytic subunit)
- RAD9A (RAD9 checkpoint clamp component A)
- TREX2 (three prime repair exonuclease 2)
- TATDN3 (TatD DNase domain containing 3)
- MRE11 (MRE11 double strand break repair nuclease)
- POLD1 (DNA polymerase delta 1, catalytic subunit)
- EXO5 (exonuclease 5)
- TATDN1 (TatD DNase domain containing 1)

Exact source: GO:0008296
